microRNA: gga-miR-146c-5p
Species: Gallus gallus
Database: miRDB v6.0
Method: targets predicted by MirTarget, scored from 50 to 100; a score above 80 is most likely real

Predicted targets, score 80 to 90 (41):
SDF2L1, LYPD1, HIPK3, IKBIP, CMTM3, SMIM15, ERCC6L2, WNT16, FBXW2, MBNL1, LOC101751874, OTUD7A, CDIN1, FUBP1, MESDC1, MYPN, MFAP3L, ARK2N, RALGPS2, RNPC3, BEND4, RBM15, VSTM2A, MYRIP, PRSS12,
INSYN2A, NFATC2, SHISA1, CEP57, RFX7, DEGS1, RNF4, SGCB, GIN1, INO80D, LOC100859020, COQ8A, SPOCK3, EDN3, DNAAF9, AIFM2

Predicted targets, score 90 to 100 (19):
YOD1 VAMP7 REL CEP97 SYNE3 ZNF652 ZFYVE1 STRBP MYSM1 F2 MMP16 HSFX2 DOT1L NAPEPLD POU1F1 TPD52L2 LOC101750757 ZNF536 NOVA1

Transcript models since retired from RefSeq, score 80 or more (40):
- XM_003643687
- XM_004938021
- XM_004938271
- XM_004942018
- XM_004949035
- XM_015277567
- XM_015279003
- XM_015279004
- XM_015279379
- XM_015279385
- XM_015279419
- XM_015279420
- XM_015280091
- XM_015283193
- XM_015283194
- XM_015283288
- XM_015283387
- XM_015283388
- XM_015285306
- XM_015285386
- XM_015285895
- XM_015285896
- XM_015286046
- XM_015286067
- XM_015290287
- XM_015292484
- XM_015292485
- XM_015292486
- XM_015292487
- XM_015292489
- XM_015292490
- XM_015295800
- XM_015295808
- XM_015295814
- XM_015295822
- XM_015295825
- XM_015296354
- XM_015298388
- XM_015299865
- XM_419527
